Organism: Mus musculus
Source: miEAA, miRWalk GO mature

microRNAs (1):
mmu-miR-362-5p

microRNA set: GO0004698 calcium dependent protein kinase c activity
